microRNA set: negative regulation of adenylate cyclase activity (GO:0007194)
Species: Rattus norvegicus
Database: miEAA, GO Annotations indirect mature

microRNAs (3):
- rno-miR-543-5p
- rno-miR-26b-5p
- rno-miR-290
